GO term: channel inhibitor activity
Species: Canis lupus familiaris
Database: Gene Ontology annotations
Description: Binds to and stops, prevents, or reduces the activity of a channel.
Identifier: GO:0016248
Parent terms: is a channel regulator activity; is a transporter inhibitor activity
Child terms with annotated genes: ion channel inhibitor activity (20)
Aspect: molecular function
Evidence codes: IEA electronic annotation

Genes annotated directly (2):
- BCL2 (BCL2 apoptosis regulator): enables, IEA
- NEDD4 (NEDD4 E3 ubiquitin protein ligase): enables, IEA

Further genes annotated to more specific terms (19):
STOM MCUB WNK4 TMC7 WNK2 MICU1 SCN3B NEDD4L STOML3 SCN1B CAV1 PHPT1 FKBP1B LAMP1 SLC30A1 ENSA CFTR ANO9 WNK1
